Organism: Homo sapiens
Source: Gene Ontology annotations
Aspect: molecular function
Further genes annotated only to more specific terms: 340
Evidence codes: IEA electronic annotation

Genes annotated directly: enables, IEA (17):
- GNA11 (G protein subunit alpha 11)
- GNA12 (G protein subunit alpha 12)
- GNA13 (G protein subunit alpha 13)
- GNA14 (G protein subunit alpha 14)
- GNA15 (G protein subunit alpha 15)
- GNAI1 (G protein subunit alpha i1)
- GNAI2 (G protein subunit alpha i2)
- GNAI3 (G protein subunit alpha i3)
- GNAL (G protein subunit alpha L)
- GNAO1 (G protein subunit alpha o1)
- GNAQ (G protein subunit alpha q)
- GNAS (GNAS complex locus)
- GNAT1 (G protein subunit alpha transducin 1)
- GNAT2 (G protein subunit alpha transducin 2)
- GNAT3 (G protein subunit alpha transducin 3)
- GNAZ (G protein subunit alpha z)
- RAB5A (RAB5A, member RAS oncogene family)

GO term: guanyl nucleotide binding
Binding to a guanyl nucleotide, consisting of guanosine esterified with (ortho)phosphate.
Identifier: GO:0019001
Parent terms: is a purine nucleotide binding
Child terms with annotated genes: guanyl deoxyribonucleotide binding (1); guanyl ribonucleotide binding (354)
